# Acadsb

Organism: Mus musculus
Source: miEAA, miRTarBase mature

microRNAs (3):
- mmu-miR-136-5p
- mmu-miR-362-5p
- mmu-miR-758-3p
